Gene class: Cushing syndrome
Species: Homo sapiens
Database: Human Protein Atlas

Genes (9):
AIP ARMC5 GNAS KDM1A PDE11A PDE8B PRKACA PRKAR1A USP8
